retinal cone cell differentiation (GO:0042670)
Danio rerio, FishEnrichr library GO Biological Process GeneRIF

Set type: genes linked to the term through PubMed papers that mention both

Genes (12):
- med12 (mediator complex subunit 12)
- opn1lw2 (opsin 1 (cone pigments), long-wave-sensitive, 2)
- rxrga (retinoid x receptor, gamma a)
- gdf6a (growth differentiation factor 6a)
- opn1lw1 (opsin 1 (cone pigments), long-wave-sensitive, 1)
- thrb (thyroid hormone receptor beta)
- gatd3l (glutamine amidotransferase class 1 domain containing 3, like)
- rarab (retinoic acid receptor, alpha b)
- stat3 (signal transducer and activator of transcription 3 (acute-phase response factor))
- insm1a (INSM transcriptional repressor 1a)
- npas4l (neuronal PAS domain protein 4 like)
- tbx2b (T-box transcription factor 2b)
